SNORC (Homo sapiens): relations recorded in curated interaction databases

SNORC interacts with AQP6 (IntAct/BioGRID) [PMID 32296183]; CD53 (IntAct/BioGRID) [PMID 32296183]; CISD2 (IntAct/BioGRID) [PMID 32296183]; EBP (IntAct/BioGRID) [PMID 32296183]; ELOVL4 (IntAct/BioGRID) [PMID 32296183]; ERGIC3 (IntAct/BioGRID) [PMID 32296183]; FAM209A (IntAct/BioGRID) [PMID 32296183]; GPX8 (IntAct/BioGRID) [PMID 32296183]; HIBADH (IntAct/BioGRID) [PMID 32296183]; HSD17B13 (IntAct/BioGRID) [PMID 32296183]; KIR2DL3 (IntAct/BioGRID) [PMID 32296183]; LHFPL2 (IntAct/BioGRID) [PMID 32296183]; LMNA (BioGRID) [PMID 24623722]; LRRC59 (IntAct/BioGRID) [PMID 32296183]; MGST3 (IntAct/BioGRID) [PMID 32296183]; SLC10A6 (IntAct/BioGRID) [PMID 32296183]; SLC14A1 (IntAct/BioGRID) [PMID 32296183]; SLC26A6 (IntAct/BioGRID) [PMID 32296183]; SLC7A8 (IntAct/BioGRID) [PMID 32296183]; STX1A (IntAct/BioGRID) [PMID 32296183]; TMEM31 (BioGRID) [PMID 32296183]; TMEM45B (IntAct/BioGRID) [PMID 32296183]; TMEM86B (IntAct/BioGRID) [PMID 32296183]; TRIM25 (BioGRID) [PMID 29117863]; ZDHHC15 (IntAct/BioGRID) [PMID 32296183].